# 28S ribosomal subunit, mitochondrial

Organism: Homo sapiens
Source: Harmonizome dataset CORUM Protein Complexes
Set type: protein complex
Association: protein-protein complex associations from curated complexes
Measurement: association by literature curation

Genes (30):
- DAP3 (death associated protein 3)
- KGD4 (alpha-ketoglutarate dehydrogenase subunit 4)
- MRPS10 (mitochondrial ribosomal protein S10)
- MRPS11 (mitochondrial ribosomal protein S11)
- MRPS12 (mitochondrial ribosomal protein S12)
- MRPS14 (mitochondrial ribosomal protein S14)
- MRPS15 (mitochondrial ribosomal protein S15)
- MRPS16 (mitochondrial ribosomal protein S16)
- MRPS17 (mitochondrial ribosomal protein S17)
- MRPS18A (mitochondrial ribosomal protein S18A)
- MRPS18B (mitochondrial ribosomal protein S18B)
- MRPS18C (mitochondrial ribosomal protein S18C)
- MRPS2 (mitochondrial ribosomal protein S2)
- MRPS21 (mitochondrial ribosomal protein S21)
- MRPS22 (mitochondrial ribosomal protein S22)
- MRPS23 (mitochondrial ribosomal protein S23)
- MRPS24 (mitochondrial ribosomal protein S24)
- MRPS25 (mitochondrial ribosomal protein S25)
- MRPS26 (mitochondrial ribosomal protein S26)
- MRPS27 (mitochondrial ribosomal protein S27)
- MRPS28 (mitochondrial ribosomal protein S28)
- MRPS30 (mitochondrial ribosomal protein S30)
- MRPS31 (mitochondrial ribosomal protein S31)
- MRPS33 (mitochondrial ribosomal protein S33)
- MRPS34 (mitochondrial ribosomal protein S34)
- MRPS35 (mitochondrial ribosomal protein S35)
- MRPS5 (mitochondrial ribosomal protein S5)
- MRPS6 (mitochondrial ribosomal protein S6)
- MRPS7 (mitochondrial ribosomal protein S7)
- MRPS9 (mitochondrial ribosomal protein S9)

Link: http://mips.helmholtz-muenchen.de/genre/proj/corum/complexdetails.html?id=315
